Organism: Homo sapiens
Source: Enrichr library huMAP
Set type: proteins that physically interact with the named protein or belong to its complex
Resource: http://proteincomplexes.org/

Genes (13):
- AMPH (amphiphysin)
- CALB2 (calbindin 2)
- CDH13 (cadherin 13)
- GRIA2 (glutamate ionotropic receptor AMPA type subunit 2)
- HPCA (hippocalcin)
- L1CAM (L1 cell adhesion molecule)
- NAPB (NSF attachment protein beta)
- NCALD (neurocalcin delta)
- RAB6B (RAB6B, member RAS oncogene family)
- SNAP91 (synaptosome associated protein 91)
- SNCB (synuclein beta)
- STX1B (syntaxin 1B)
- SYN1 (synapsin I)

Set: STX1A
